Organism: Mus musculus
Source: MSigDB 2026.2.Mm, GO biological process

Members (32):
- Tmem126a (transmembrane protein 126A)
- Lonrf2 (LON peptidase N-terminal domain and ring finger 2)
- Clpp (caseinolytic mitochondrial matrix peptidase proteolytic subunit)
- Rxra (retinoid X receptor alpha)
- Ankzf1 (ankyrin repeat and zinc finger domain containing 1)
- Stub1 (STIP1 homology and U-Box containing protein 1)
- Ubr4 (ubiquitin protein ligase E3 component n-recognin 4)
- Hdac6 (histone deacetylase 6)
- Ubr5 (ubiquitin protein ligase E3 component n-recognin 5)
- Zyg11b (zyg-ll family member B, cell cycle regulator)
- Cul3 (cullin 3)
- Proca1 (protein interacting with cyclin A1)
- Akirin2 (akirin 2)
- Vcp (valosin containing protein)
- Oxa1l (oxidase assembly 1-like)
- Yme1l1 (YME1-like 1 (S. cerevisiae))
- Zswim8 (zinc finger SWIM-type containing 8)
- Afg3l2 (AFG3-like AAA ATPase 2)
- Lonp2 (lon peptidase 2, peroxisomal)
- Ube2w (ubiquitin-conjugating enzyme E2W (putative))
- Ncoa3 (nuclear receptor coactivator 3)
- Atxn3 (ataxin 3)
- Lonp1 (lon peptidase 1, mitochondrial)
- Afg1l (AFG1 like ATPase)
- Rara (retinoic acid receptor, alpha)
- Oma1 (OMA1 zinc metallopeptidase)
- Fbxl17 (F-box and leucine-rich repeat protein 17)
- Rnf126 (ring finger protein 126)
- Saysd1 (SAYSVFN motif domain containing 1)
- Klhl15 (kelch-like 15)
- Zer1 (zyg-11 related, cell cycle regulator)
- Irgq (immunity-related GTPase family, Q)

Set: GOBP_PROTEIN_QUALITY_CONTROL_FOR_MISFOLDED_OR_INCOMPLETELY_SYNTHESIZED_PROTEINS
protein quality control for misfolded or incompletely synthesized proteins
Exact source: GO:0006515
